Gene set: positive regulation of multicellular organismal process (GO:0051240)
Species: Danio rerio
Database: FishEnrichr library GO Biological Process 2018
Set type: genes annotated to a Gene Ontology biological process

Genes (18):
- loxl2a (lysyl oxidase like 2a)
- vipb (vasoactive intestinal peptide b)
- caprin2 (caprin family member 2)
- net1 (neuroepithelial cell transforming 1)
- apela (apelin receptor early endogenous ligand)
- loxl2b (lysyl oxidase like 2b)
- alx1 (ALX homeobox 1)
- aanat2 (aralkylamine N-acetyltransferase 2)
- lhx1a (LIM homeobox 1a)
- zar1 (zygote arrest 1)
- gper1 (G protein-coupled estrogen receptor 1)
- vip (vasoactive intestinal peptide)
- cactin (cactin)
- ppib (peptidylprolyl isomerase B (cyclophilin B))
- ghrh (growth hormone releasing hormone)
- mst1 (macrophage stimulating 1)
- ins (preproinsulin)
- tapt1b (transmembrane anterior posterior transformation 1b)
